Organism: Homo sapiens
Source: MSigDB 2026.2.Hs, GO biological process

Members (6):
DDX56 FBXL2 FMR1 PHB1 TMEM41B VAPB

Gene list: GOBP_HOST_MEDIATED_PERTURBATION_OF_VIRAL_RNA_GENOME_REPLICATION
host-mediated perturbation of viral RNA genome replication
Exact source: GO:0044830
